Iodo-Willardiine
Homo sapiens, Probes & Drugs

Targets (13):
- GRIK1 (glutamate ionotropic receptor kainate type subunit 1): agonist; cellular pActivity 8.62
- GRIA1 (glutamate ionotropic receptor AMPA type subunit 1): biochemical pActivity 4.72; cellular pActivity 6.79
- GRIK5 (glutamate ionotropic receptor kainate type subunit 5): cellular pActivity 9.62
- HSD17B10 (hydroxysteroid 17-beta dehydrogenase 10): biochemical pActivity 4.4
- GRIA3 (glutamate ionotropic receptor AMPA type subunit 3): cellular pActivity 6.01
- NFO: biochemical pActivity 5.1
- BLM (BLM RecQ like helicase): biochemical pActivity 9.0
- CYP1A2 (cytochrome P450 family 1 subfamily A member 2): biochemical pActivity 4.4
- LEF: biochemical pActivity 4.5
- FFP: biochemical pActivity 4.25
- GRIA4 (glutamate ionotropic receptor AMPA type subunit 4): cellular pActivity 6.01
- GRIK3 (glutamate ionotropic receptor kainate type subunit 3): cellular pActivity 6.85
- GRIA2 (glutamate ionotropic receptor AMPA type subunit 2): cellular pActivity 6.75
